# limb morphogenesis

Organism: Xenopus tropicalis
Source: Gene Ontology annotations
Aspect: biological process
Evidence codes: IEA electronic annotation

The process in which the anatomical structures of a limb are generated and organized. A limb is a paired appendage of a tetrapod used for locomotion or grasping.

Genes annotated directly (2):
- sall4 (spalt-like transcription factor 4): acts upstream of or within, IEA
- sall3 (spalt-like transcription factor 3): acts upstream of or within, IEA

Further genes annotated to more specific terms (5):
- map3k20 (mitogen-activated protein kinase kinase kinase 20)
- sall1 (spalt-like transcription factor 1)
- sp9 (Sp9 transcription factor)
- thra (thyroid hormone receptor alpha)
- tfap2b (transcription factor AP-2 beta)

Identifier: GO:0035108
Parent terms: is a appendage morphogenesis; part of limb development
Child terms with annotated genes: embryonic limb morphogenesis (4); forelimb morphogenesis (1); hindlimb morphogenesis (2)
